Organism: Mus musculus
Source: RegNetwork

Targets (189):
Lbp, Clcf1, Exosc5, Itgav, Mup11, Kcnf1, Izumo1r, Selenoi, Pfn1, 1700025G04Rik, Epx, L1cam, Zer1, Nrxn2, Tesk1, Bcat2, Vstm2b, Iglon5, Scn11a, Slc4a8, Olfm1, Uspl1, Tarbp2, Mbnl1, Tmem239,
Sphkap, Onecut1, Spata3, Ankrd52, Loricrin, Lpcat3, Arhgef1, Zfhx2, Grk2, Slc35d2, Ublcp1, Git1, Acsl4, E330013P04Rik, Popdc2, Rasl10b, Il24, Pigu, Bmp1, Hycc1, Mup1, Tbc1d9b, Nagpa, Cxcl17, Os9,
Tspan13, Ndufs4, Nfia, Slc22a7, Dgkh, Mtch1, Serf2, Ppp3cb, Isca2, Lypd5, Tspan31, Prpf40b, Ing4, Adrb3, Ppme1, Epn1, Crhr1, Smg7, Syde1, Tceal1, Grxcr2, Araf, Slc30a5, Snw1, Far2,
Plch2, Msantd3, Cnot12, Mex3a, Bcas3, Pbx2, Uhmk1, Scn8a, Aebp2, Smim48, Clpsl2, Map3k10, Bmpr2, Cadm4, Cavin1, Gba2, Pcbp4, Apbb3, Cic, Tmem132e, Atp6v1g2, Gjb6, Clmp, Aph1a, 2510039O18Rik,
Sun3, Rps6kl1, Ap2a1, Cnih2, Ppp1r18, Neurod2, Cst8, Slc16a9, Lrp1, Pappa2, Actl11, Zbtb17, Trappc3, Bak1, Peli3, Agap2, Rnf103, Ralgps1, Cplx2, Tmem255a, Airim, Plekha8, Ap2m1, Ube2v1, Mbd6,
Lrch1, Rhog, Anapc5, Dnttip1, B4galnt1, Brca1, Armc8, Rprm, Grin1, Xirp1, Cpeb3, Pik3ca, Mypop, Wbp2nl, Mmp9, Dusp13, Znrf3, Peg12, Col26a1, Chst4, Zfp593, Sat1, Gas2, Tfpi, Tmem198,
Mapk9, Lama3, Hs6st2, Pigs, Nfkb2, Dtna, Whrn, Fmn1, Ca7, Antxr1, Ccar2, Agbl5, Nol6, Hexa, Vstm2a, Ceacam20, Ikbkg, Ttll4, Celf2, Ube3d, Kcne5, B3glct, Panx1, Cyp46a1, Dnaaf19,
Fxyd7, Cfap44, Tmub1, Defb42, S100a13, Hmg20b, Setd1a, A930011G23Rik, Atn1, Tgm1, Hapstr1, Gm773, Mup2, Aff1

Regulator: mmu-miR-342-5p
